Organism: Homo sapiens
Source: Harmonizome dataset Pathway Commons Protein-Protein Interactions
Set type: interacting protein
Association: protein-protein associations from low-throughput or high-throughput protein-protein interaction data
Measurement: association by data aggregation

Genes (1):
- HLA-C (major histocompatibility complex, class I, C)

Gene set: KIR2DS4
killer cell immunoglobulin-like receptor, two domains, short cytoplasmic tail, 4. Killer cell immunoglobulin-like receptors (KIRs) are transmembrane glycoproteins expressed by natural killer cells and subsets of T cells. The KIR genes are polymorphic and highly homologous and they are found in a cluster on chromosome 19q13.4 within the 1 Mb leukocyte receptor complex (LRC). The gene content of the KIR gene cluster varies among haplotypes, although several "framework" genes are found in all haplotypes (KIR3DL3, KIR3DP1, KIR3DL4, KIR3DL2). The KIR proteins are classified by the number of extracellular immunoglobulin domains (2D or 3D) and by whether they have a long (L) or short (S) cytoplasmic domain. KIR proteins with the long cytoplasmic domain transduce inhibitory signals upon ligand binding via an immune tyrosine-based inhibitory motif (ITIM), while KIR proteins with the short cytoplasmic domain lack the ITIM motif and instead associate with the TYRO protein tyrosine kinase binding protein to transduce activating signals. The ligands for several KIR proteins are subsets of HLA class I molecules; thus, KIR proteins are thought to play an important role in regulation of the immune response. [provided by RefSeq, Jul 2008] (NCBI Entrez Gene Database, 3809)
Link: http://www.ncbi.nlm.nih.gov/gene/3809
